microRNA set: GLCCI1
Species: Homo sapiens
Database: miEAA, NPInter mature

microRNAs (107):
- hsa-miR-1-3p
- hsa-miR-106a-3p
- hsa-miR-1200
- hsa-miR-1204
- hsa-miR-1207-3p
- hsa-miR-1256
- hsa-miR-125a-3p
- hsa-miR-125b-1-3p
- hsa-miR-127-3p
- hsa-miR-1278
- hsa-miR-1279
- hsa-miR-1283
- hsa-miR-1287-5p
- hsa-miR-129-2-3p
- hsa-miR-1299
- hsa-miR-1323
- hsa-miR-137-3p
- hsa-miR-139-3p
- hsa-miR-141-3p
- hsa-miR-146a-3p
- hsa-miR-155-3p
- hsa-miR-15a-3p
- hsa-miR-182-3p
- hsa-miR-1910-5p
- hsa-miR-19a-3p
- hsa-miR-19b-1-5p
- hsa-miR-19b-2-5p
- hsa-miR-203a-3p
- hsa-miR-206
- hsa-miR-20a-3p
- hsa-miR-2113
- hsa-miR-218-1-3p
- hsa-miR-218-2-3p
- hsa-miR-224-3p
- hsa-miR-25-3p
- hsa-miR-27a-3p
- hsa-miR-27b-3p
- hsa-miR-300
- hsa-miR-302a-3p
- hsa-miR-302b-3p
- hsa-miR-302d-3p
- hsa-miR-30a-3p
- hsa-miR-30b-3p
- hsa-miR-30c-1-3p
- hsa-miR-30d-3p
- hsa-miR-30e-3p
- hsa-miR-3128
- hsa-miR-3135a
- hsa-miR-3138
- hsa-miR-3145-3p
- hsa-miR-3153
- hsa-miR-3163
- hsa-miR-3187-3p
- hsa-miR-3192-5p
- hsa-miR-32-3p
- hsa-miR-326
- hsa-miR-330-3p
- hsa-miR-33a-3p
- hsa-miR-33b-3p
- hsa-miR-363-3p
- hsa-miR-367-3p
- hsa-miR-377-3p
- hsa-miR-380-3p
- hsa-miR-381-3p
- hsa-miR-4256
- hsa-miR-4282
- hsa-miR-4289
- hsa-miR-4298
- hsa-miR-4314
- hsa-miR-4319
- hsa-miR-4329
- hsa-miR-450b-3p
- hsa-miR-455-3p
- hsa-miR-500a-3p
- hsa-miR-501-3p
- hsa-miR-502-3p
- hsa-miR-507
- hsa-miR-508-3p
- hsa-miR-513a-3p
- hsa-miR-520d-3p
- hsa-miR-524-3p
- hsa-miR-541-3p
- hsa-miR-548d-3p
- hsa-miR-548k
- hsa-miR-548o-3p
- hsa-miR-548s
- hsa-miR-548x-3p
- hsa-miR-557
- hsa-miR-586
- hsa-miR-588
- hsa-miR-590-3p
- hsa-miR-613
- hsa-miR-628-3p
- hsa-miR-630
- hsa-miR-641
- hsa-miR-654-3p
- hsa-miR-656-3p
- hsa-miR-659-3p
- hsa-miR-663b
- hsa-miR-7-1-3p
- hsa-miR-7-2-3p
- hsa-miR-759
- hsa-miR-770-5p
- hsa-miR-888-3p
- hsa-miR-891b
- hsa-miR-92a-1-5p
- hsa-miR-92b-3p
